positive regulation of chondrocyte development (GO:1902761)
Mus musculus, miEAA, GO Annotations indirect mature

microRNAs (6):
mmu-miR-369-3p, mmu-miR-344e-3p, mmu-miR-344d-3p, mmu-miR-181a-5p, mmu-miR-410-3p, mmu-miR-374b-5p
